DisGeNET Gene-Disease Associations
Organism: Homo sapiens
Source: Harmonizome
Gene-disease associations sourced from curated repositories, GWAS catalogues, animal models and the scientific literature

SPINK1 (Polyp Of Sigmoid Colon)
EGFR (Primary Adenocarcinoma Of Lung)
HNF4A, LIPC (Fetal Macrosomia)
AR, RXFP2 (Retractile Testis)
COL2A1, SEMA3A, SULT2A1, ZAP70 (Kniest Dysplasia; An osteochondrodysplasia that has_material_basis_in a mutation in the COL2A1 gene which results_in dwarfism with a short trunk and limbs as well as vision and hearing problems. The disease has_symptom large joints, has_symptom wide set eyes, has_symptom round flat face. (Human Disease Ontology, DOID_0080045))
EFTUD2 (Absent Tragus)
C5 (Gonococcal Arthritis Dermatitis Syndrome)
KCTD1, TFAP2A (Scalp-Ear-Nipple Syndrome)
PRNP (Human Transmissible Spongiform Encephalopathies, Inherited)
GET1 (Primary Esotropia)
HSPA14, HSPD1 (Infectious Gastroenteritis)
CDKN2A (Atypical Neurofibroma)
ANK3, BPIFA1, CAT, NOS1, RPS6KA1 (Alcohol Related Neurodevelopmental Disorder)
APRT, DOCK11, GALNS, HNF1B, INF2, UMOD (2,8-Dihydroxyadenine Urolithiasis)
MC2R, POMC (Cortisol Deficiency)
CAVIN1 (Congenital Constriction Of Pylorus)
CSF3 (Enlargement Of Tonsil Or Adenoid)
CTSB, FDFT1 (Keratolytic Winter Erythema)
CDC73, SMUG1 (Parathyroid Cancer)
TMEM70 (Encephalocardiomyopathy, Mitochondrial, Neonatal, Due To Atp Synthase Deficiency)
FGFR3, PIK3CA (Stucco Keratosis)
TAT (Herpetiform Corneal Ulceration; The presence of one or more dendritic corneal epithelial ulcers characterized by a treelike branching linear pattern with feathery edges and terminal bulbs. Herpetiform corneal ulcers can be identified by fluorescein staining. (Human Phenotype Ontology, HP_0007812))
TP53 (Malignant Proliferating Pilar Tumor)
SERPING1 (Acquired C1 Inhibitor Deficiency)
APC, CTNNB1, FAP (Gardner Fibroma)
CFTR, IL6 (Acute Upper Respiratory Infection)
CRP (Exanthema)
COQ2, DBH (Orthostatic Syncope)
FGF8, FGFR2, TWIST1 (Acrocephalosyndactylia; A synostosis that results_in craniosynostosis and syndactyly. (Human Disease Ontology, DOID_12960))
ELANE, FCGR3A, FCGR3B (Immune Neutropenia)
